Gene list: 15479729-Table2
Species: Homo sapiens
Database: Harmonizome dataset GeneSigDB Published Gene Signatures
Study: PMID:15479729
Link: http://genesigdb.org/genesigdb/signaturedetail.jsp?signatureId=15479729-Table2
Set type: PubMedID
Association: gene-PubMedID associations by PubMedID of publication reporting gene signature
Measurement: association by data aggregation

Genes (17):
- BATF (basic leucine zipper ATF-like transcription factor)
- TFEC (transcription factor EC)
- ATF3 (activating transcription factor 3)
- E2F1 (E2F transcription factor 1)
- MYB (MYB proto-oncogene, transcription factor)
- SOCS3 (suppressor of cytokine signaling 3)
- NFIC (nuclear factor I C)
- STAT2 (signal transducer and activator of transcription 2)
- XBP1 (X-box binding protein 1)
- SUB1 (SUB1 regulator of transcription)
- BCL6 (BCL6 transcription repressor)
- STAT3 (signal transducer and activator of transcription 3)
- ATF6 (activating transcription factor 6)
- STAT1 (signal transducer and activator of transcription 1)
- MEF2A (myocyte enhancer factor 2A)
- TCF4 (transcription factor 4)
- TFDP1 (transcription factor Dp-1)
